microRNA set: NONMMUG033351
Species: Mus musculus
Database: miEAA, NPInter mature

microRNAs (4):
mmu-miR-362-5p, mmu-miR-329-3p, mmu-miR-370-3p, mmu-miR-497a-5p
